Cell type: Cholinergic GABAergic amacrine cells, Eye
Species: Homo sapiens
Database: ScType database
Tissue: Eye

Expressed markers (35):
C1QL2, CALB2, CPNE4, FRMPD2, FUT4, GAD1, GAD2, GJD2, GNAS, GRM3, ISL1, KCNA4, KCNMA1, MIP, NEUROG2, NR4A2, PAX6, PCP4, POU6F2, PROX1, PVALB, RELN, SCGN, SCUBE2, SEMA3D,
SLC18A3, Slit, SOX2, STX1A, TAC1, TFAP2A, THY1, TJP2, VIP, ZEB2
